Gene list: associative
Species: Homo sapiens
Database: Harmonizome dataset GeneRIF Biological Term Annotations
Set type: biological term
Association: gene-biological term associations from literature-supported statements describing functions of genes
Measurement: association by literature curation

Genes (14):
ADGRL4, TH, SLC6A1, CREB1, PSEN1, ERCC2, APOE, PPIP5K2, APP, BDNF, PVALB, CCND1, CALB1, CALB2
